Organism: Caenorhabditis elegans
Source: Gene Ontology annotations
Aspect: biological process
Evidence codes: IBA biological aspect of ancestor; IGI genetic interaction; IMP mutant phenotype

Genes annotated directly (10):
- grdn-1 (Girdin homolog): involved in, IMP PMID:27623382
- nphp-4 (uncharacterized protein): involved in, IGI with mks-6 PMID:21422230; IBA
- mks-5 (Protein fantom): involved in, IMP PMID:21422230; IMP (has input tmem-218; has input ccep-290; has input cdkl-1; has input tmem-138) PMID:26982032
- tmem-107 (Transmembrane protein 107): involved in, IMP (has input jbts-14; has input tmem-17; has input UniProtKB:O17269; has input tmem-231) PMID:26595381; IBA
- mksr-2 (B9 domain-containing protein 2): involved in, IMP PMID:21422230
- mks-2 (MecKel-Gruber Syndrome (MKS) homolog): involved in, IMP (has input tmem-218) PMID:26982032
- mksr-1 (B9 domain-containing protein 1): involved in, IMP PMID:21422230; IMP (has input mks-2) PMID:26595381
- mapk-15 (Mitogen-activated protein kinase 15): involved in, IMP PMID:29021280
- mks-6 (C2 domain-containing protein): involved in, IGI with nphp-1 PMID:21422230; IBA
- ccep-290 (uncharacterized protein): involved in, IMP (has input tmem-218; has input mksr-1; has input mks-2; has input tmem-231; has input tmem-17) PMID:26982032

GO term: protein localization to ciliary transition zone
A process in which a protein is transported to, or maintained in, a location within a ciliary transition zone.
Identifier: GO:1904491
Synonyms: protein localisation in ciliary transition zone; protein localisation to ciliary transition zone; protein localization in ciliary transition zone
Parent terms: is a protein localization to cilium
